GSX2 (Homo sapiens): relations recorded in curated interaction databases

GSX2 interacts with ABL1 (IntAct) [PMID 17474147]; KLHL8 (BioGRID) [PMID 33961781]; RNF4 (BioGRID) [PMID 33961781]; SELENOH (BioGRID) [PMID 33961781].